Organism: Schizosaccharomyces pombe
Source: Gene Ontology annotations
Aspect: cellular component
Evidence codes: ISO sequence orthology

Genes annotated directly (3):
- ure4: part of, ISO PMID:24115911
- ure6: part of, ISO PMID:24115911
- ure7: part of, ISO PMID:24115911

GO term: urease activator complex
A protein complex required for the activation of urease. Activator subunits dissociate before urease has catalytic function.
Identifier: GO:0150006
Parent terms: is a enzyme activator complex
